# PMC10291819-13287 2023 3380 MOESM10 ESM.pdf-34-STAT1 STAT1

Organism: Homo sapiens
Source: Enrichr library Rummagene transcription factors
Set type: gene sets mined from supplementary tables of open-access papers
Resource: https://rummagene.com/

Genes (31):
- RARA (retinoic acid receptor alpha)
- FYN (FYN proto-oncogene, Src family tyrosine kinase)
- GLRB (glycine receptor beta)
- INSR (insulin receptor)
- EDNRA (endothelin receptor type A)
- NUTM2E (NUT family member 2E)
- TSPAN10 (tetraspanin 10)
- CCDC92 (coiled-coil domain containing 92)
- FMO4 (flavin containing dimethylaniline monoxygenase 4)
- ECHDC2 (enoyl-CoA hydratase domain containing 2)
- PRR16 (proline rich 16)
- NLRC3 (NLR family CARD domain containing 3)
- SLC27A1 (solute carrier family 27 member 1)
- NUTM2A (NUT family member 2A)
- CA12 (carbonic anhydrase 12)
- COL6A1 (collagen type VI alpha 1 chain)
- ITGB8 (integrin subunit beta 8)
- NUTM2B (NUT family member 2B)
- NUTM2F (NUT family member 2F)
- ARHGEF10L (Rho guanine nucleotide exchange factor 10 like)
- MITF (melanocyte inducing transcription factor)
- ZC3H12B (zinc finger CCCH-type containing 12B)
- SNAI1 (snail family transcriptional repressor 1)
- NUTM2G (NUT family member 2G)
- AOX1 (aldehyde oxidase 1)
- NUTM2D (NUT family member 2D)
- IRAG1 (inositol 1,4,5-triphosphate receptor associated 1)
- ADAM32 (ADAM metallopeptidase domain 32)
- NFATC1 (nuclear factor of activated T cells 1)
- CPED1 (cadherin like and PC-esterase domain containing 1)
- RCBTB2 (RCC1 and BTB domain containing protein 2)

Study: PMC10291819
